Organism: Homo sapiens
Source: ChEA3 tissue library, hematopoietic
Content: genes co-expressed with the factor in samples of this tissue

Co-expressed genes (300):
ZNF92P1Y, RP11-224P11.1, TLK2, TEX21P, OR5BS1, ZNF736, RP11-252I14.2, FAHD1, RP11-274M17.2, C16orf96, ARF6, SNRPD2P1, DENND1B, ZNF799, PAGE4, USP10, ZNF736P10Y, MARK4, ZNF675, CDC5L, AC010153.3, RP1-168P16.3, RP11-128B16.5, GABRG2, GALNT7,
KLC2, TBC1D32, KANK2, TBPL2, AC008074.1, MIOS, TMCO2, CTPS1, FAAP24, CIITA, CICP12, PDK2, PPIL3, STIM1, ARRDC5, INTS14, ZNF736P8Y, CLDN19, DYNC1LI1, RP11-10F11.2, RARS1P1, YJU2B, CELP, DNM1P51, NUB1,
SSU72, TRIAP1, TMPRSS13, MALSU1, AC079907.1, LRRC8E, RP11-345J4.6, C4orf46, EIF3D, SEC61A2, OLAH, VBP1, CEP20, FAM197Y2, UQCRC2P1, GAPDHP45, FAM197Y8, SOX4, TMEM245, RP11-467M13.3, LRRC37A5P, RP11-10L12.1, TM4SF20, ANKRD40, IL12A,
AC007563.4, P2RX6, IMMT, WASL, FYN, RAB18, TOP1, PSG5, RP4-591B8.2, ERCC8, GADL1, TIPE3, CYP17A1, CLOCK, COMMD3-BMI1, PSMC2, APOLD1, CDKL3, MECP2, GVINP1, EFCAB6, POLG2, SDS, DCUN1D4, SLC7A9,
RP11-173E2.1, FAM197Y6, HERPUD1, GPR83, APOOP5, ZNF260, ZMYND11, OTUD6A, TNNI1, PRKN, MC2R, TTLL9, CLCN2, GRM4, WTIP, RNF103, STAG3L4, CD9, CACUL1, PAIP2, IGHD, SLC2A3P1, RICTOR, SPCS1, ZNF969P,
NDST1, SUDS3, WDR20, CSGALNACT1, UIMC1, CTD-3006G17.2, ADAM29, PABPC1P3, RPS27P14, AMPH, EIF4BP2, TMED4, C2CD2L, LARGE2, PTEN, PLCD3, LRRC74BNL, GTF2IP11, CFAP92, BACH2, ARK2C, BRICD5, CHRD, TSLIG2, ZNF622,
DIRAS2, ASAH2B, MRPL49P1, ZNF971P, QTRT2, CCDC38, ACER1, ZFC3H1, NBR2, RP11-234A1.1, UBE4A, PTPMT1, CPT1C, DIPK2A, BORCS7-ASMT, GAN, CRIPTO, ZNF365, TMEM213, ACTL11P, TSKU, PDILT, AC159540.14, ZDHHC9, GBP6,
KCNE1, SERPINA10, POPDC1, EXOSC6, EIF4BP3, CTD-2311M21.2, CTDSP1, RP11-101E19.7, VDAC1P9, ABCB9, DNMT3A, PCNP, UBAP1L, ASAP3, GAPDHP20, DIPK2B, NRN1, CTD-2593A12.2, CYP46A4P, RP11-323K10.1, ZNRF2P3, LRMDA, KRTAP20-3, RP11-307N16.7, RP11-170L3.2,
POM121L12, SSU72L3, RP11-697E23.1, RP11-299A16.1, RP3-450M14.1, ZCCHC13, OR2A3P, OR4A49P, RP11-655M14.14, MSANTD2P1, RP11-737F10.1, RP11-517B11.6, GFOD2, OR4M1, MIPEPP2, C20orf144, PARVA, AC109815.2, AKR1D1, ACSBG2, RP11-260N14.1, BDP1, RP11-19G24.2, AC009161.1, NOS3,
ADAD2, SAA4, SLC19A4P, TRAV18, GJC1, ELF2, OR7A17, RNGTTP1, TM9SF4, SGIP1, HDAC4, DMD, FAM74A4, DLEC1, AC093826.1, ZNF713, TMSB10P1, AC074019.2, SLC13A1, SEPTIN14P1, RP3-389A20.5, HSFY1P1, CTNNA2, MAGEB6, WARS2P1,
APOOP3, FOXI3, DYDC1, LPAR3, FNBP1, FANCD2OS, OR7E59P, OR1AB1P, P2RX3, TMF1, SMIM3, VWA7, RP11-1109M24.12, CMB9-22P13.1, CTD-2643K12.1, SH3YL1, NDUFC1, GLUD1, ADH7, OR8S1, EEF1DP5, HSPB9, TTC39A, CSNK2B, UPK3BL1,
DBIL5P2, CYP3A43, MTND4P27, MPLKIP, AC009060.1, SFTPB, RPS12P21, RP11-77H9.1, FMO9P, SNRPD2P2, GPR63, OR2A9P, POTEH, VPREB1, GPR4, PPP4C, CYB5A, SPATA31A7, KRT126P, RP11-144C9.1, SETD1A, ASB16, RABL2B, CDH6, CTD-2349B8.1

Transcription factor: ZNF699 (zinc finger protein 699)
